ICD10:C71
Homo sapiens, DISEASES (Jensen lab), knowledge channel; confidence from 1 to 5

Genes annotated directly (2):
- SMARCA4 (SWI/SNF related BAF chromatin remodeling complex subunit ATPase 4): confidence 5, MedlinePlus
- SMARCB1 (SWI/SNF related BAF chromatin remodeling complex subunit B1): confidence 5, MedlinePlus
